# cellular response to cytokine stimulus

Organism: Canis lupus familiaris
Source: Gene Ontology annotations
Aspect: biological process
Further genes annotated only to more specific terms: 348
Evidence codes: IBA biological aspect of ancestor; IEA electronic annotation; ISS sequence or structural similarity

Any process that results in a change in state or activity of a cell (in terms of movement, secretion, enzyme production, gene expression, etc.) as a result of a cytokine stimulus.

Genes annotated directly (4):
- CXCR4 (C-X-C motif chemokine receptor 4): involved in, ISS
- IFIT2 (interferon induced protein with tetratricopeptide repeats 2): involved in, IBA
- IFIT3 (interferon induced protein with tetratricopeptide repeats 3): involved in, IBA
- LOC488947 (interferon-induced protein with tetratricopeptide repeats 1): involved in, IBA

Genes annotated directly: involved in, IEA (24):
CCR1, CCR2, CCR3, CCR4, CCR5, CCR7, CDK9, CRNN, CSF1R, CSF3, CX3CR1, FOXH1, HCLS1, LDLRAP1, LEF1, LOC102157101, NFAT5, NFKBIA, NFKBIZ, NLRP12, POU4F1, POU4F2, STAT3, TRAF3IP2

Identifier: GO:0071345
Parent terms: is a response to cytokine
Child terms with annotated genes: cytokine-mediated signaling pathway (282); cellular response to interferon-alpha (3); cellular response to interferon-beta (14); cellular response to interleukin-13 (7); cellular response to macrophage colony-stimulating factor stimulus (5); cellular response to interleukin-3 (4); cellular response to erythropoietin (5); cellular response to stem cell factor stimulus (2); cellular response to type II interferon (22); cellular response to interleukin-1 (30); cellular response to interleukin-11 (1); cellular response to interleukin-12 (6); cellular response to interleukin-15 (9); cellular response to interleukin-18 (3); cellular response to interleukin-2 (8); cellular response to interleukin-4 (11); cellular response to interleukin-6 (15); cellular response to interleukin-9 (7); cellular response to tumor necrosis factor (66); cellular response to type I interferon (34); cellular response to type III interferon (1); cellular response to granulocyte macrophage colony-stimulating factor stimulus (6); cellular response to interleukin-17 (14); cellular response to interleukin-8 (4); cellular response to interleukin-7 (5); cellular response to leukemia inhibitory factor (8); cellular response to chemokine (69)
